NR2F2 (nuclear receptor subfamily 2 group F member 2)
Homo sapiens, ChEA3 tissue library, adipose

Content: genes co-expressed with the factor in samples of this tissue

Co-expressed genes (300):
ARHGAP23, ACTN4, CACNA1H, IGF2, PCDHB2, AMH, IGFBP2, CTXN1, KLF5, FRZB, RBM46, PCDHA12, COL4A5, P3H2, CCDC190, DLX1, MMP23A, MSX2, MAB21L2, PLXNB2, EDNRA, TRIM62, BMP1, MMP23B, DLX2,
NID2, PCDHA2, PRSS35, TMEM184B, COL11A1, SULT1E1, ACTG2, NLRP2, DAG1, LHX8, COL27A1, WLS, PCDHGB6, ZSCAN1, FZD2, RUSC1, NKAIN4, PKIB, FHL2, PIP5K1C, CNTN5, PI15, CLPTM1, PSD2, PAPLN,
MATN3, ENDOD1, CD82, AC234582.1, MAGED2, SMO, TGFB2, COL1A1, PCDHA11, SLC16A13, LTBP3, GAL3ST3, CALY, DVL3, ARHGEF17, SLC4A11, ACTN1, DTX3, CYB561A3, COL9A3, TTYH3, PLCD3, PEAR1, ENTPD2, SREBF2,
ACTA2, MAGED1, GRIN3B, C1orf198, MAN2B2, APLP1, TUBB2B, NLGN2, IGFBP7, GLIS2, MTSS2, KIAA1755, MUC1, TIMP2, DKK3, SLC4A2, SLC12A4, PURG, XXBAC-BPG248L24.12, SLC9A3, UBQLN2, COL21A1, B4GALNT4, TP53I11, KLHL38,
EHD2, DYRK1B, LCNL1, CUEDC1, FBRS, CALD1, TRIM9, ATXN2L, ZNF865, MAMSTR, MEF2B, CSNK1D, LRCH4, OGDHL, TEAD3, PIK3R2, TRIM67, LRP10, PDLIM7, NSMF, ICAM5, CHERP, ADAM23, OBSCN-AS1, ERBB2,
ST6GAL2, COL8A2, OBSL1, FOXC2, SORBS3, RP11-1166P10.1, SUSD2, PEBP4, CHPF, POU3F1, SLC22A17, LDLRAP1, ELAVL2, INPPL1, CTSA, FIBIN, FMO6P, BAG3, TMEM8B, ZYX, UBALD1, BUD13P1, TP53INP2, FAM234A, CYP21A1P,
IL26, RELA, PTMS, ATF6B, EPHA7, PLXNA3, LINC03040, BGN, SEPTIN5, SALL1, MRTFA, SLC20A2, PLXND1, SPEG, MED25, ATP6AP1, INHA, PIAS3, AGPAT1, FNDC10, FLRT3, PRDM11, RAVER1, SLC39A13, IGFBP4,
RP11-712B9.5, SLC9A1, CRH, TCF3, GGT7, AEBP1, MOGAT2, ANKRD52, EDN2, CHST2, FBXL16, MAGEL2, MARVELD1, ATP13A1, ENTREP3, MINK1, PFN2, JPH3, CRACD, RP11-359E7.3, TAF6, NPW, NISCH, PTBP1, MEN1,
SLC2A12, PRRC2A, STIM1, LINGO1, CLCN7, MGAT4B, FOXC1, TRIM46, PIANP, TFG, KCNK12, OLFML2A, C4B, PRAG1, DLGAP4, VCL, SETD1A, SMPD4, GSDMC, ZMYM3, GS1-393G12.13, DLG4, GPR20, SIX1, SCAMP4,
CMBL, SSBP3, GPC1, EPHA2, LLGL1, CPA4, TNS3, PIP4K2C, ECEL1P2, KDELR1, EFHD1, PTPN23, SAMD10, GPR137, MNMIP1, GNAS, BAG6, TBC1D2, SCAF1, RAB11B, S100A5, PPT2, PCDHGB1, NOXO1, PNMT,
ZNF362, CIC, RP13-395E19.2, MAPK7, DKK2, DSTN, RP13-608F4.5, BCAR1, RHBDF1, TMEM214, CLDN15, ELN, CADM4, NECTIN2, ADAMTS7, MMP11, ARMC12, AC016629.7, MICALL2, AGAP3, ARHGAP1, SHROOM2, RNF44, RP11-295K3.1, SERINC2,
MST1P2, WFIKKN2, GNB3, BAIAP2, KHSRP, AJUBA, AKT1S1, GDI1, ZDHHC8, MAMDC2, PRAF2, ZNF512B, PANX2, PRR12, BCL9, PRDM16, HRH1, EPHB4, MOGS, HPCA, RTL8B, PCDH10, FURIN, TGFB1, MAB21L1
